# presynaptic signal transduction

Organism: Mus musculus
Source: Gene Ontology annotations
Aspect: biological process
Evidence codes: IDA direct assay; IMP mutant phenotype

Signal transduction in which the initial step occurs in a presynapse.

Genes annotated directly (1):
- Sipa1l2 (signal-induced proliferation-associated 1 like 2): involved in, IDA (occurs in glutamatergic synapse; occurs in hippocampal formation) PMID:31784514; IMP (occurs in glutamatergic synapse; occurs in hippocampal formation) PMID:31784514

Further genes annotated to more specific terms (1):
Ctbp1

Identifier: GO:0098928
Synonyms: presynaptic signaling pathway
Parent terms: is a signal transduction
Child terms with annotated genes: presynapse to nucleus signaling pathway (1)
